ocular motility disease
Homo sapiens, Rat Genome Database disease ontology annotations

Disorders that feature impairment of eye movements as a primary manifestation of disease. These conditions may be divided into infranuclear, nuclear, and supranuclear disorders. Diseases of the eye muscles or oculomotor cranial nerves (III, IV, and VI) are considered infranuclear. Nuclear disorders are caused by disease of the oculomotor, trochlear, or abducens nuclei in the BRAIN STEM. Supranuclear disorders are produced by dysfunction of higher order sensory and motor systems that control eye movements, including neural networks in the CEREBRAL CORTEX; BASAL GANGLIA; CEREBELLUM; and BRAIN STEM. Ocular torticollis refers to a head tilt that is caused by an ocular misalignment. Opsoclonus refers to rapid, conjugate oscillations of the eyes in multiple directions, which may occur as a parainfectious or paraneoplastic condition (e.g., OPSOCLONUS-MYOCLONUS SYNDROME). (Adams et al., Principles of Neurology, 6th ed, p240)

Identifier: DOID:1279
Synonyms: conjugate gaze spasm; conjugate gaze spasms; convergence excess; Convergence Excesses; Convergence Insufficiencies; Convergence Insufficiency
Parent terms: is a central nervous system disease; is a eye disease; is a cranial nerve disease
Child terms with annotated genes: Athabaskan brainstem dysgenesis syndrome (1); Christianson syndrome (9); congenital fibrosis of the extraocular muscles (13); Joubert syndrome 3 (1); Joubert syndrome 5 (1); Joubert syndrome 6 (2); Joubert syndrome 7 (3); ophthalmoplegia (78); strabismus (387); third cranial nerve disease (1); Opsoclonus-Myoclonus Syndrome (2); pathologic nystagmus (230)
Further genes annotated only to more specific terms: 599
Evidence codes: IAGP association of genotype and phenotype

Genes annotated directly (4):
- FRMD5 (FERM domain containing 5): IAGP from ClinVar PMID:25741868
- COL18A1 (collagen type XVIII alpha 1 chain): IAGP from ClinVar PMID:25741868
- CNKSR2 (connector enhancer of kinase suppressor of Ras 2): IAGP from ClinVar PMID:25741868
- KLB (klotho beta): IAGP from ClinVar PMID:25741868
